# UW228

Organism: Homo sapiens
Source: Harmonizome dataset DepMap CRISPR Gene Dependency
Set type: cell line
Association: gene-cell line associations by sensitivity of cell line to gene knockdown
Measurement: relative cell proliferation

Medulloblastoma cell line (Cancer Dependency Map)

Genes (265):
CLDN9, OR2G2, USP11, RABL3, EPO, IGSF8, MYLK, FSTL4, GPS2, FGD3, GH1, CADM2, MPST, DUSP10, GBE1, TMEM196, DDX4, ERI3, KRT18, C5, ALDH2, SZT2, RNF14, ALOX12, PCDHA1,
VIM, SACK1A, PDIA3, SAR1A, COL8A2, MCTS1, PRAM1, OR6F1, SLF1, FRS2, ZDHHC5, OGFR, SHROOM4, ZNF799, CHGA, KRT4, SPAG9, CABP1, OR1I1, ZNRF1, CNEP1R1, NFE2L1, SLC22A11, C1orf115, DNAJC16,
GREM1, GPR37L1, TCEAL9, GUCY2D, MAFG, RHBDD2, CEACAM16, RTP1, PTPRF, ERC2, GRID2IP, F2RL3, NPRL2, ADH6, GPR17, MON2, RNF166, GJB3, NAT14, SLC22A14, FEZF2, COL25A1, OXT, GLTPD2, FNDC9,
CACNA1G, UBALD1, ASNSD1, SMCHD1, THAP8, PGCKA1, TDP2, OR10H3, CCNE2, ZNF35, CFD, NFIX, TRAPPC2L, ASRGL1, TAX1BP3, OR5C1, B3GALT4, HES5, OR3A1, GNAT1, CHRNA1, GOLT1B, KIFC1, TBPL1, PTK2B,
TMEM132E, LY6H, ZYX, SMURF2, SETD5, C1QL4, COL9A1, GPR119, SV2B, NTSR1, C19orf25, MPDU1, FOXN1, GTF3C6, ZNF205, CERS1, LEO1, KRTAP5-5, SLC8A3, ADGRB1, ACSM5, ZSWIM4, EMP2, ELAPOR1, DUSP23,
SDR39U1, TRAF3IP2, GSDMA, EXT1, HSPB8, DUSP2, LMX1B, RIPK3, ZZZ3, FGFR2, NEBL, KRTAP19-5, KDF1, STH, ODR4, OAS2, KRTAP13-2, EFNB1, CASP4, FN3K, ISLR2, DNAH12, MON1B, ECRG4, XKR4,
FLOT2, TRAPPC13, OGG1, TCAP, LCE2D, RSU1, GLYR1, VPS13C, CHST14, IL17B, CCDC88B, WNT8B, C1QL2, RAB42, ADAT2, CATSPERQ, EGLN1, AXL, CCR2, DEFB135, SLITRK3, MIF4GD, E2F3, FRRS1L, PLEKHA5,
ZNF236, PI4KB, MCC, EXTL3, SERTAD2, BPHL, ACTC1, PTGIS, MPV17L, OR52A1, CFAP221, APOL6, SMCO4, IFNA1, HDC, INTS13, ANKRD11, TMEM98, BTBD6, PSMD5, FAM217A, SPTLC2, EXOG, MRPL42, RCHY1,
NSFL1C, HPRT1, USP17L10, CDC25B, CYFIP1, CYTL1, C3orf38, KRTAP12-2, FAM185A, DCAF8L1, THEMIS2, CCDC121, DLX3, PRKCH, SLC25A45, XYLT2, TCF19, ZNF541, PRKAR1A, ANAPC13, CD3G, TRPV6, RALA, ENDOV, ZNF264,
IFNA17, ZNF670, UBE2T, HLA-G, ZNF366, AGRP, OR1A1, VAMP4, UROC1, BBS7, COPS7A, RAB1A, TRMT13, AUP1, OR52N5, IMPG1, FERD3L, ALG10B, DEFB112, HECTD2, ZFP36L1, METTL25, PAIP1, UFSP2, FOXG1,
NRAS, C1D, NLRP1, PLCD4, MAMDC4, SORD, CTC1, TYSND1, OR2L5, MDFIC, KATNIP, SERPINB8, ADCY2, WDFY3, ATP5MC2

Link: https://depmap.org/portal/cell_line/ACH-001232
